GO term: positive regulation of cytoplasmic mRNA processing body assembly
Species: Xenopus laevis
Database: Gene Ontology annotations
Description: Any process that increases the rate, frequency, or extent of the aggregation, arrangement and bonding together of proteins and RNA molecules to form a cytoplasmic mRNA processing body.
Identifier: GO:0010606
Parent terms: is a regulation of cytoplasmic mRNA processing body assembly; is a positive regulation of organelle assembly
Regulates: positively regulates P-body assembly
Aspect: biological process
Evidence codes: IEA electronic annotation

Genes annotated directly (2):
- pan3.S (poly(A) specific ribonuclease subunit PAN3 S homeolog): acts upstream of or within, IEA
- pan3.L (poly(A) specific ribonuclease subunit PAN3 L homeolog): acts upstream of or within, IEA
